Organism: Mus musculus
Source: Gene Ontology annotations
Aspect: biological process
Evidence codes: IBA biological aspect of ancestor; IDA direct assay; IEA electronic annotation; ISO sequence orthology; ISS sequence or structural similarity

Genes annotated directly (6):
- Slc22a7 (solute carrier family 22 (organic anion transporter), member 7): involved in, IDA PMID:12065749; ISO
- Slc22a6 (solute carrier family 22 (organic anion transporter), member 6): involved in, ISS; IEA; ISO
- Slc13a5 (solute carrier family 13 (sodium-dependent citrate transporter), member 5): involved in, IDA PMID:26324167; IEA; ISO
- Slc13a3 (solute carrier family 13 (sodium-dependent dicarboxylate transporter), member 3): involved in, IEA
- Slc25a11 (solute carrier family 25 (mitochondrial carrier oxoglutarate carrier), member 11): involved in, IEA
- Slc13a2 (solute carrier family 13 (sodium-dependent dicarboxylate transporter), member 2): involved in, ISS; IBA; ISO; IEA

Further genes annotated to more specific terms (1):
Slc25a21

GO term: alpha-ketoglutarate transport
The directed movement of alpha-ketoglutarate into, out of or within a cell, or between cells, by means of some agent such as a transporter or pore.
Identifier: GO:0015742
Synonyms: 2-oxoglutarate transport
Parent terms: is a dicarboxylic acid transport
Child terms with annotated genes: mitochondrial alpha-ketoglutarate transmembrane transport (1)
